Set: TIOTROPIUM
Species: Homo sapiens
Database: Harmonizome dataset DGIdb Drug Targets 2026
Link: https://dgidb.org/results?searchType=drug&searchTerms=TIOTROPIUM
Set type: drug
Association: protein-drug associations by data aggregation and curation
Measurement: association by data aggregation

Genes (7):
- CHRM3 (cholinergic receptor muscarinic 3)
- CHRM2 (cholinergic receptor muscarinic 2)
- ADRB2 (adrenoceptor beta 2)
- CHRM1 (cholinergic receptor muscarinic 1)
- CHRM5 (cholinergic receptor muscarinic 5)
- CHRM4 (cholinergic receptor muscarinic 4)
- CYP2D6 (cytochrome P450 family 2 subfamily D member 6 (gene/pseudogene))
